# cellular macromolecule biosynthetic process (GO:0034645)

Organism: Danio rerio
Source: FishEnrichr library GO Biological Process 2018
Set type: genes annotated to a Gene Ontology biological process

Genes (51):
mef2cb, recql4, mitfb, eef1a1l1, tufm, esrrga, eef1a1b, snu13a, mef2ca, gtpbp1l, top1mt, mafk, esrra, nhp2, mrpl55, eef1a1a, mitfa, slc25a38b, snu13b, esrrd, cdt1, mrpl1, recql5, ash2l, eef1g,
pold1, tfr1b, rsl24d1, eef2a, srbd1, slc11a2, rsl1d1, top1a, hbs1l, snx3, ilf2, mrpl10, eef2b, rfx3, eef1a2, si:dkey-17e16, cpox, slc25a38a, gspt1l, tfa, vdra, rpsa, rps23, pif1, pelo,
tfr1a
